Organism: Homo sapiens
Source: miEAA, miRWalk GO mature

microRNAs (6):
hsa-miR-122-5p, hsa-miR-124-3p, hsa-miR-21-5p, hsa-miR-324-5p, hsa-miR-335-5p, hsa-miR-9-5p

microRNA set: GO0071257 cellular response to electrical stimulus
